B cell survival pathway
Homo sapiens, Enrichr library BioPlanet 2019

Set type: genes taking part in a curated pathway
Resource: https://tripod.nih.gov/bioplanet/

Genes (16):
AKT1, BIRC5, CASP3, CASP7, CCT4, DPF2, FOS, ITGB1, JUND, MTOR, PDPK1, PIK3CA, PIK3CG, PIK3R1, XIAP, ZBTB7A
